Relations of Homo sapiens PAQR3 in curated interaction databases, through Pathway Commons

PAQR3 interacts with AGFG1 (BioGRID) [PMID 33961781]; ALCAM (BioGRID) [PMID 33961781]; AVPR2 (BioGRID) [PMID 33961781]; BTRC (BioGRID) [PMID 26905590]; C5AR1 (BioGRID) [PMID 33961781]; CYRIB (BioGRID) [PMID 33961781]; DBNL (BioGRID) [PMID 33961781]; DDB2 (BioGRID) [PMID 26205499, 35755276]; GNB1 (BioGRID) [PMID 33549845]; GPR182 (BioGRID) [PMID 33961781]; KEAP1 (BioGRID) [PMID 27212020]; MAP2K1 (DIP) [PMID 17724343]; MDM2 (BioGRID) [PMID 35710596]; NFE2L2 (BioGRID) [PMID 27212020]; NRSN1 (BioGRID) [PMID 33961781]; PAK1 (BioGRID) [PMID 33961781]; PIK3CA (BioGRID) [PMID 35755276]; PPARA (BioGRID) [PMID 29331071]; PPARG (BioGRID) [PMID 35710596]; RAD23B (BioGRID) [PMID 28473198]; RAF1 (IntAct/DIP) [PMID 17724343]; RMDN1 (BioGRID) [PMID 33961781]; SMURF1 (BioGRID) [PMID 35710596]; STUB1 (BioGRID) [PMID 35710596]; TKFC (BioGRID) [PMID 33961781].
PAQR3 interacts with TWIST1 (BioGRID) [PMID 26905590]; UBLCP1 (BioGRID) [PMID 33961781].
PAQR3 is in a complex with INSIG1 (CORUM) [PMID 26311497]; SCAP (CORUM) [PMID 26311497]; SREBF2 (CORUM) [PMID 26311497].